microRNA set: SERAC1
Species: Homo sapiens
Database: miEAA, miRTarBase mature

microRNAs (50):
- hsa-miR-610
- hsa-miR-1225-3p
- hsa-miR-556-5p
- hsa-miR-3689b-3p
- hsa-miR-887-5p
- hsa-miR-21-5p
- hsa-miR-1273h-5p
- hsa-miR-548ao-5p
- hsa-miR-4728-5p
- hsa-miR-6780a-5p
- hsa-miR-6804-5p
- hsa-miR-450a-1-3p
- hsa-miR-377-5p
- hsa-miR-1304-5p
- hsa-miR-548ax
- hsa-miR-9-5p
- hsa-miR-6799-5p
- hsa-miR-665
- hsa-miR-6779-5p
- hsa-miR-34b-3p
- hsa-miR-1233-3p
- hsa-miR-3190-5p
- hsa-miR-30c-1-3p
- hsa-miR-215-5p
- hsa-miR-6086
- hsa-miR-6788-5p
- hsa-miR-6513-5p
- hsa-miR-30b-3p
- hsa-miR-3689a-3p
- hsa-miR-655-5p
- hsa-miR-122-5p
- hsa-miR-3689c
- hsa-miR-3176
- hsa-miR-6840-3p
- hsa-miR-149-3p
- hsa-miR-148b-3p
- hsa-miR-5007-5p
- hsa-miR-924
- hsa-miR-3913-5p
- hsa-miR-4310
- hsa-miR-4433a-3p
- hsa-miR-6785-5p
- hsa-miR-3122
- hsa-miR-3922-3p
- hsa-miR-192-5p
- hsa-miR-6883-5p
- hsa-miR-4635
- hsa-miR-7106-5p
- hsa-miR-7157-5p
- hsa-miR-30c-2-3p
